Organism: Rattus norvegicus
Source: PANTHER Pathway, Enrichment Map gene sets
Note: members projected from human orthologs

Genes (2):
- Atp5f1b (ATP synthase F1 subunit beta)
- Atp5f1c (ATP synthase F1 subunit gamma)

Pathway: ATP synthesis
Identifier: P02721
